microRNA set: Adrenal Cortex
Species: Homo sapiens
Database: miEAA, miRWalk Organs mature

microRNAs (1):
- hsa-miR-200b-3p
